# CUTANEOUS PSORIASIS

Organism: Homo sapiens
Source: Enrichr library GWAS Catalog 2025
Set type: genes mapped to variants associated with a trait
Resource: https://www.ebi.ac.uk/gwas

Genes (9):
- ADO (2-aminoethanethiol dioxygenase)
- HLA-C (major histocompatibility complex, class I, C)
- IL12B (interleukin 12B)
- IL13 (interleukin 13)
- NOS2 (nitric oxide synthase 2)
- RGS6 (regulator of G protein signaling 6)
- TNFAIP3 (TNF alpha induced protein 3)
- TNIP1 (TNFAIP3 interacting protein 1)
- USP49 (ubiquitin specific peptidase 49)
